# positive regulation of lymphocyte differentiation

Organism: Homo sapiens
Source: Harmonizome dataset GO Biological Process Annotations 2015
Set type: biological process

Any process that activates or increases the frequency, rate or extent of lymphocyte differentiation. (Gene Ontology, GO_0045621)

Genes (71):
ADA, ADAM8, AP3B1, AP3D1, ATP11C, AXL, BAD, BTK, CARMIL2, CCL19, CD27, CD46, CD74, CD80, CD83, CD86, EGR3, FLT3LG, FOXP3, GAS6, GATA3, GLI2, GLI3, HLA-G, HLX,
IHH, IKZF1, IL12A, IL12B, IL12RB1, IL15, IL2, IL21, IL23A, IL23R, IL2RA, IL36B, IL36R, IL4, IL4R, IL6, IL7, IL7R, ITPKB, LCK, MYB, NCKAP1L, NKAP, PCID2, PNP,
PPP2R3C, PRDM1, PRKCZ, RARA, RIPK2, SART1, SASH3, SHH, SOCS5, STAT5A, STAT5B, SYK, TESPA1, TGFBR2, TNFSF4, TNFSF9, VNN1, XBP1, ZAP70, ZBTB1, ZBTB16

Link: http://amigo.geneontology.org/amigo/term/GO:0045621
